blood platelet disease
Rattus norvegicus, Rat Genome Database disease ontology annotations

A blood coagulation disease that is characterized by an abnormal increase or decrease in platelets or platelet dysfunction.

Identifier: DOID:2218
Synonyms: blood platelet disorder; blood platelet disorders; platelet disorder; platelet-type bleeding disorder; thrombocytopathy
Parent terms: is a hemorrhagic disease
Child terms with annotated genes: Stormorken syndrome (2); MYH-9 related disease (3); platelet-type bleeding disorder 16 (2); platelet-type bleeding disorder 8 (2); platelet-type bleeding disorder 21 (1); platelet-type bleeding disorder 22 (1); platelet-type bleeding disorder 24 (1); platelet-type bleeding disorder 25 (1); Glanzmann thrombasthenia 2 (1); gray platelet syndrome (2); platelet-type bleeding disorder 9 (1); platelet-type bleeding disorder 10 (2); platelet-type bleeding disorder 17 (1); Quebec platelet disorder (1); platelet-type bleeding disorder 18 (1); platelet-type bleeding disorder 15 (2); platelet-type bleeding disorder 20 (1); platelet-type bleeding disorder 11 (1); immunodeficiency 71 (1); X-linked dyserythropoietic anemia (1); von Willebrand's disease (10); thrombocytopenia (212); Bernard-Soulier syndrome (4); Glanzmann thrombasthenia 1 (4); platelet storage pool deficiency (27); thrombocytosis (22); Gastrointestinal Ulceration, Recurrent, with Dysfunctional Platelets (1); Familial Platelet Disorder with Associated Myeloid Malignancy (3); Platelet-Type Bleeding Disorder 13 (2)
Evidence codes: ISO sequence orthology

Genes annotated directly (6):
- Stxbp2 (syntaxin binding protein 2): ISO from CTD PMID:30696774
- Cd36 (CD36 molecule): ISO PMID:11950861
- Tbxa2r (thromboxane A2 receptor): ISO from CTD PMID:19828703; ISO PMID:7929844
- Pla2g4a (phospholipase A2 group 4A): ISO from CTD PMID:18451993
- Fermt3 (FERM domain containing kindlin 3): ISO from CTD PMID:18278053
- Gp6 (glycoprotein 6): ISO PMID:22821001; ISO PMID:22901851; ISO PMID:23168074; 2 more

Further genes annotated to more specific terms (261):
Abcc2, Abcg5, Actb, Actn1, Acvrl1, Adamts13, Adamts13<em1Soar>, Afg2a, Ago1, Agrn, Agxt, Alb, Ankrd11, Ankrd26, Antxr2, Ap3b1, Ap3d1, Ap4m1, Arpc1b, Aspg, Baat, Bloc1s3, Bloc1s4, Bloc1s5, Bloc1s6,
Brip1, C1galt1c1, C2, C3, C3ar1, Calr, Cav1, Cbl, Cbr3, Ccl2, Ccl3, Ccl5, Cd40, Cd40lg, Cd46, Cd86, Cdan1, Cdc42, Cdh15, Cfb, Cfh, Cfhr1, Cfi, Chek2, Cldn14,
Cldn16, Col4a3, Col4a4, Col4a5, Col5a1, Cpb2, Csf2, Csf3, Cxcr4, Cycs, Cyp11b2, Dbr1, Dgke, Dhfr, Dhx34, Dnmt3a, Dnmt3b, Dock7, Dock8, Dpyd, Dtnbp1, Efl1, Eif2s3, Elane, Elmo2,
Elovl4, Ephb2, Ephb4, Epo, Epor, Etv6, F10, F2, F3, F5, F7, F8, Fah, Fas, Fbn2, Fcgr2a, Fcgr2b, Fcgr3a, Fga, Fgf2, Fgg, Fli1, Flna, Fos, Fra10ac1,
Fyb1, Gale, Gata1, Gata6, Gba1, Gfi1b, Gne, Gp1ba, Gp1bb, Gp9, Gstm1, Gstt1, Hk1, Hoxa11, Hp, Hps1, Hps3, Hps4, Hps5, Hps6, Ifnl3, Ikzf1, Ikzf5, Il10, Il18,
Il1a, Il1b, Il1rl1, Il1rn, Il2, Il3, Il4, Il6, Itga2, Itga2b, Itgb3, Itpa, Jak2, Kcnv2, Kif15, Kmt2a, Kmt2d, Kras, Kxd1, Lamb2, Lig4, Lpin2, Lrba, Lyst, Magel2,
Mastl, Mbl2, Mecom, Med12, Mir130a, Mir3581, Mir409, Mmachc, Mpig6b, Mpl, Mthfr, Myb, Myh9, Nbeal2, Nbn, Nf1, Nfkb1, Nos2, Nos3, Nphp4, Nqo1, Nsd1, Nsd2, Orai1, P2ry12,
Pdgfa, Pdgfb, Pecam1, Pf4, Pkd1, Pla2g7, Pla2r1, Plat, Plau, Plcb2, Pola1, Ppp1cb, Ppp2r1a, Prf1, Proc, Ptpn11, Ptpn22, Ptprj, Rab27a, Rab27b, Rab38, Rab38<ru>, Rabggta, Rai1, Rap1b,
Rasgrp2, Rbm8a, Rhog, Rps6ka3, RT1-Bb, RT1-CE16, RT1-Db1, Runx1, Rybp, Sall4, Samd9, Scn2a, Serpine1, Set, Sh2b3, Sh2d1a, Slc35a2, Slc4a1, Slc7a11, Slfn14, Smarcal1, Smc1a, Smpd1, Socs1, Sparc,
Spast, Spop, Spta1, Src, Stat1, Stat3, Stim1, Stt3b, Tcirg1, Tfpi, Tgfb1, Thbd, Thpol1, Tmem67, Tnf, Tnfrsf10b, Tnfrsf13b, Tpm4, Tpp2, Trmt1, Tsen2, Tspear, Tuba8, Tubb1, Tyr,
Uba1, Vcam1, Vegfa, Vps33a, Vwf, Vwf<em1Mcwi>, Was, Wdr1, Xdh, Zcchc8, Zrsr2
